SOX1 (SRY-box transcription factor 1)
Homo sapiens, ChEA3 tissue library, osteoblast

Content: genes co-expressed with the factor in samples of this tissue

Co-expressed genes (300):
TCP11X3P, KCNJ18, AF241726.2, ARL2BPP8, KCTD10P1, MTND6P2, RP1-161N10.1, RP11-393I23.3, RP11-820I16.2, RP3-419C19.3, RP4-620F22.3, RPS29P6, VN1R69P, OR5F1, NACAP6, NME1P1, AC010894.4, RP11-760D2.12, RP11-312A15.3, RP11-397G17.1, PRAMEF18, ACTL9, RP4-680D5.4, AC007677.2, POM121L10P,
FEZF1, RP11-640I15.2, NUCLEOLINP2, MTND6P16, SNRPGP8, KIR2DS4, SPRR2F, RP11-543E8.2, RP11-109P14.8, AC098592.6, TRMT112P7, RP11-554D14.1, HNRNPA1P64, HNRNPA1P74, RPL10L, RP3-406A7.1, RP11-640B6.1, JCHAINP1, RP11-344H11.5, MTND2P18, RP11-286B5.1, MTND5P4, SPATA31A1, OR4X2, LRCOL1,
RP3-468B3.4, TRBV21OR9-2, BTBD7P2, CTD-2193P3.1, CLUHP5, RP11-75L1.6, RPL23AP4, RP11-335F8.2, RPS4XP21, RP11-215P8.1, MSX2P1, AP005242.1, DGKK, RP11-591L14.2, AC006445.6, PMPCAP1, TXNP1, ODAM, AC006070.12, HIGD1AP14, ABT1P1, RP11-307I14.2, RP11-643G16.4, MTND5P3, CIBAR1P1,
COTL1P2, OR2B8, LRRC4, OR51I2, TRGVA, TIPE3, RPS7P6, RP11-136G2.1, RP11-342F17.1, RP11-267M23.6, S100A11P1, RP5-991C6.2, RP3-348I23.3, SLC25A5P6, RP11-330L19.2, HMGCS2, DRGX, PAICSP2, GARIN4, SERPINB5, AC006153.3, RP11-336N8.3, CYP4A26P, RPS23P7, SCGB2A2,
OR5S1P, RP11-93I21.2, CD300LB, ANKRD63, MTND5P30, AC108039.1, EEF1A1P27, TBCAP1, KNOP1P4, CAP2P1, RPL23AP72, PABPC1P6, RP11-92C4.4, RGPD4, PLA2G2F, ENO1P2, RP11-385M4.2, RPL17P20, RHEBP3, CTD-2555K7.1, ACTG1P22, RP1-319M7.2, RP11-388B24.4, FSCB, AC005351.1,
CCT5P2, MTND5P2, OR1E1, RP5-837J1.1, RP3-406A7.3, RPS24P18, XCL1, CTC-479C5.11, HIGD1AP8, RP11-669B18.1, RP1-182O16.1, RP11-809N8.6, RAET1L, RP11-342F17.2, MYO5B, AC092573.2, GRIK3, OR7E155P, CTD-2542C24.3, RP11-57A24.2, AP000344.4, RP4-654H19.2, RP11-449L13.2, GNAI2P1, RP11-32A1.2,
RP11-141C7.3, RP11-365D9.1, RPS7P15, RPL23AP39, HOMER2, RPSAP28, SFTPA1, PSMA6P3, IL33R, RP6-29D12.3, ABTB3, SUCLA2P3, RPL18P11, RP11-451F14.1, RP11-416L21.2, ABHD5, RPL12P31, AP000351.13, RPS8P3, OR3A2, RP11-690I21.3, ADCY8, GSTM2P1, RP3-477M7.6, AC002366.3,
WNT1, KRT3, NDUFB4P10, RP3-445O10.1, RPL5P10, PARP4P3, SEC11B, RPS24P12, CTC-232P5.4, PPP3R2, CTC-575D19.1, EEF1A1P20, RP11-565J7.1, RP11-343B5.1, RPL17P3, ANKRD31, RAP1BP3, RP11-759L5.2, AF131215.1, BTF3P9, RP11-3B7.7, GDNF, CTD-2233C11.3, RP11-452N17.1, RP11-392E22.3,
CTD-2061E19.1, ACTG1P20, OTUD7A, RP11-108F13.2, AC002056.3, OVOL3, TMSB10P2, GALNT9, RP1-134O19.3, RPL23AP85, ASCL1, HMX3, TMEM132B, VDAC1P1, ZIC5, EEF1B2P2, EDDM3A, RPL5P35, F13B, FABP1, BRD7P1, NOS2P2, WNT10B, RP11-313E4.1, AKAP19,
RP11-126D17.1, ADRA2C, ELFN1, RPL7P11, KB-1042C11.1, RNF2P1, KRT18P4, RPL7P5, GADD45G, CTA-444M12.3, RP11-302K17.3, RPS4XP17, LAMC2, CH17-248H7.2, LGI2, AC004980.7, BMPR1B, KRT18P25, AC099535.4, KRT75, SYT14P1, MTRR, PPIAP14, LINC00431, VTI1BP2,
MYL6P1, RP11-243J16.8, TAFA3, GREM2, NHSL3, FTLP8, RPS3AP22, FAM25BP, MYH4, ZNF443, VN1R85P, RP11-732A19.1, ZSCAN5B, AC005363.9, WDR3, ARC, RNF34, NUDT19P3, RP11-312J18.3, RP11-1267H10.2, RPS15AP9, AF131216.1, TMED6, RBP4, RPS21P1,
GGTLC3, RP3-393E18.3, KANK4, AMD1, RP11-204M4.2, RP4-673D20.3, LILRA3, TSHB, RP11-1217F2.1, RP11-125F14.2, HAUS6P3, OR1E2, BNIP3P22, PRDX3P2, KRT18P39, PRL, CRYBB1, RP11-530A18.1, KRT9, HCG22, PTPRN, MTND4P13, OR13I1P, PRSS22, RP11-165H4.2
